phospholipid transfer to membrane
Rattus norvegicus, Gene Ontology annotations

The transfer of a phospholipid from its site of synthesis to the plasma membrane.

Identifier: GO:0006649
Parent terms: is a phospholipid transport; part of membrane organization
Aspect: biological process
Evidence codes: IEA electronic annotation; ISO sequence orthology

Genes annotated directly (4):
- P2rx7 (purinergic receptor P2X 7): acts upstream of or within, ISO
- Etnppl (ethanolamine-phosphate phospho-lyase): acts upstream of or within, ISO
- Vapa (VAMP associated protein A): involved in, ISO
- Abca4 (ATP binding cassette subfamily A member 4): acts upstream of or within, ISO

Genes annotated directly: involved in, IEA; ISO (4):
Osbpl9, Vapb, Osbpl11, Osbpl10
